Organism: Homo sapiens
Source: ChEA3 tissue library, skin
Content: genes co-expressed with the factor in samples of this tissue

Co-expressed genes (300):
KRT18P64, EIF1AD, TRAPPC4, SMIM19, KLHL35, RP11-274M17.2, MRPS17, CINP, CCDC32, KRT18P35, SS18L1, CFAP68, SPTLC1P2, FFAR4, AL354828.1, SPCS1, PIGP, ATP5MJ, MPIG6B, POLR3K, AK7, STMP1, SCNM1, RP11-296O14.1, IAH1,
PPIL3, PAAF1, RP11-210H10__A.1, ZSWIM7, IFT25, FMC1, NEDD8, TMEM14A, AGXT, BOLA3, AAMDC, CCDC163, IMMP1L, PFDN1, NAAA, SPMIP5, MRPS14, COX20, UBE2B, RP11-567M21.3, SRP19, ARL11, SFR1, NDUFC2-KCTD14, KRT18P14,
PEX11B, EIF4E, SUMO1, EXOSC8, TMBIM4, CEP15, CCT6A3P, MRPS11, ANKRD62, SLC47A1, FHIT, NUDT15, RP11-809N15.3, DEDD, SRP14, CD163L1, RPL12P38, TRIAP1, RAB6C, SIGLEC11, SLC7A9, RP11-339B9.1, LRTOMT, CHMP4A, NMUR1,
APTX, PCMT1, KRT18P13, C1orf56, BCL2L15, HPF1, NACA4P, ART4, ZNF583, IER3IP1, TRPV1, RPL12P30, TIMM21, DOCK8-AS1, ZNF169, NDUFB6, PPP1CB, H3P12, GTF2A2, CALM1P1, DZANK1, SCAI, RP1-278E11.3, TCF23, RAD51C,
PBOV1, NACAP8, RP11-583F2.1, METTL14, EXOC3L2, CYP3A43, PSTK, MRPS33, UBE2N, MPV17, PSPN, CD300LG, AP006285.1, AP006285.2, ELP6, TMEM60, WNT9B, COMMD2, RHNO1, TM2D1, RPL31P35, TMEM78, RP13-608F4.5, TBCCD1, CTD-2026D20.3,
KCNK3, SELENOT, WDR5B, SRP9, SPACA9, COA3, LSM6, METTL6, SEH1L, LGSN, FSAF1, CYP17A1, ATP6AP1L, FDXACB1, RAMAC, FGD5P1, PINLYP, AP3S1, RP11-804M7.1, CTD-2287O16.1, SPTLC1P1, GEMIN6, AC110926.4, RPL21P2, HLA-U,
LSM8, RNF216P1, MORN3, AC110615.1, DGKB, EIF2B3, TTC9C, RPLP0P2, EEF1AKMT2, SLC51A, NBDY, CNGA1, GINS3, IFT22, TVP23C, SMIM8, MORF4L1, CISD1, ZCRB1, MOBP, KRT10-AS1, GABPB2, F2RL3, PDCL, TMPRSS11BNL,
PLEKHD1, MED4, DHODH, RP11-566K19.12, NDUFB4, LRRC36, KCNE3, ZNF677, TMEM126B, EXOSC1, SKP1, TSPYL1, HMGN3, ZNF605, SV2C, LILRA6, PFN1P12, NDUFAF5, NPHS1, RAE1, TRA2A, MYLK4, CETN3, APOBEC3C, TMEM258,
C1orf52, BRMS1L, CLHC1, NDUFB2, CYP1A2, MRPL48, IZUMO1, ZNF2, LILRA2, ZNF345, RHBG, RP11-77H9.1, RPS6P20, SERPINB6, UQCC2, HNRNPH1, PRR27, MANSC1, CHRAC1, RPLP2P1, SNU13, LINC00674, NLRP12, DAND5, ATP1A4,
STRC, MNAT1, SLIRP-OT1, FUT1, AC019109.1, LRRC28, LINC03042, COMMD1, GPR82, RP11-270M14.1, SLC26A8, POLN, RP11-15G8.1, NUTF2, SAR1B, RP11-428G5.7, NME6, CDH17, PADI4, MSANTD1, PCDHGA8, SPCS2, NDUFA7, DGUOK, NDUFA3,
MAPK1IP1L, RMDN2, R3HDM2, TMEM169, TMEM218, TPTE2P2, HMGB1P8, ZNF674, ZIM3, CABP4, THG1L, CTD-2521M24.4, PTCHD1, NACA3P, KCNE1, CCN6, MEAF6, ACOT13, AK9, CATSPERG, POU5F1B, SVOP, CRX, PRSS16, PSMA1,
DYNC2LI1, NBR2, SLC36A2, METTL2A, DERL2, CIMIP5, PMCHL1, MRPL14, RP11-290L7.5, MTND4P30, ALKBH1, YWHAQP5, ETFBKMT, LINC02210, ZNF599, RP11-254A17.1, CH507-9B2.9, POLR3GL, C1orf167, PRR19, WASHC3, GTF2IP11, RP11-390M11.1, COQ6, RORB

Transcription factor: TBP (TATA-box binding protein)
